MP_ABNORMAL_MAMMARY_GLAND_LOBULE_MORPHOLOGY
Mus musculus, MSigDB 2026.2.Mm, Mammalian Phenotype Ontology

any structural anomaly of a group of alveoli and the intralobular portion of the terminal duct of the mammary gland

Exact source: MP:0009505

Members (28):
Lbh, Bhlha15, Brca1, Afap1, Csf1, Igfbp7, Tnfaip3, Cuzd1, Lif, Skil, Dgat1, Esr2, Cdh3, Chuk, Agap2, Mir31, Ptprf, Gja1, Akt1, Oas2, Gpat4, Mrtfa, Pgr, Inhbb, Zfp157,
Foxb1, Erbb3, Neat1
